Xrn1
Mus musculus, miEAA, miRTarBase mature

microRNAs (2):
mmu-miR-17-5p, mmu-miR-301b-3p
